Organism: Mus musculus
Source: MSigDB 2026.2.Mm, BioCarta pathways

Members (16):
Prkca, Mapk8, Fos, Calm3, Prkcb, Ccl4, Ccl2, Calm1, Ccr5, Ptk2b, Gnaq, Mapk14, Jun, Cxcr4, Plcg1, Cxcl12

Set: BIOCARTA_CCR5_PATHWAY
Pertussis toxin-insensitive CCR5 Signaling in Macrophage. The chemokine receptors CCR5 and CXCR4 in macrophages are activated by their peptide ligands and also by the HIV envelope protein GP120 during HIV infection. One mechanism of signaling by these GPCRs is through activation of Gi signaling. These chemokine receptors can also signal through a Gi-independent pertussis toxin-insensitive pathway. This pathway elevates calcium influx into the cell through CRAC channels, ion channels that are activated by calcium release. Elevated calcium from CRAC is required for downstream activation of Pyk2, a focal adhesion-associated protein kinase. Non Gi signaling by these chemokine receptors also involves the Jnk and p38 Map kinase pathways leading to AP-1 activation and activation of genes such as MIP-1 and MCP-1. This pathway may be involved in the role of macrophages in the pathogenesis of AIDS.
